# lipase activity

Organism: Caenorhabditis elegans
Source: Gene Ontology annotations
Aspect: molecular function
Evidence codes: IBA biological aspect of ancestor; IDA direct assay; IEA electronic annotation

Catalysis of the hydrolysis of a lipid.

Genes annotated directly (4):
- fil-1 (Lipase): enables, IDA PMID:19416714; IBA
- hosl-1 (Hormone-sensitive lipase): enables, IEA
- F11C1.4 (Lipid droplet-associated hydrolase): enables, IEA
- F26A3.1 (Lipid droplet-associated hydrolase): enables, IEA

Genes annotated directly: enables, IBA (24):
C09D4.4, fil-2, lipl-1, lipl-2, lipl-3, lipl-4, lipl-5, lipl-6, lipl-7, lipl-8, lips-1, lips-10, lips-11, lips-12, lips-13, lips-15, lips-17, lips-2, lips-3, lips-5, lips-6, lips-7, lips-8, lips-9

Further genes annotated to more specific terms (61):
abhd-12 abhd-3.1 abhd-3.2 abhd-5.1 abhd-5.2 asm-1 asm-2 asm-3 atgl-1 ath-1 B0478.3 B0524.2 C03H5.4 C07E3.9 C31H1.5 C45B2.6 D1054.1 dagl-2 egl-8 F09B12.3 F09C8.1 F09G2.8 F13H8.11 F35C11.5 F36A2.9
F37A4.1 F44B9.10 faah-4 gtnt-47 H23N18.5 ipla-1 ipla-2 ipla-3 ipla-4 ipla-6 ipla-7 lid-1 nape-1 nape-2 nte-1 nte-2 plc-1 plc-2 plc-3 plc-4 pld-1 pll-1 R05D11.9 R07B7.8 R07B7.9
T19D7.7 T27F6.6 W02B12.1 W04G3.10 Y37D8A.2 Y40B10A.9 Y52B11A.8 Y54F10AM.8 Y65B4BR.1 Y69A2AL.2 Y73B6BL.37

Identifier: GO:0016298
Parent terms: is a hydrolase activity, acting on ester bonds
Child terms with annotated genes: sterol ester esterase activity (3); triacylglycerol lipase activity (6); monoacylglycerol lipase activity (4); phospholipase activity (54)
